Organism: Mus musculus
Source: Mouse Genome Informatics, Mammalian Phenotype annotations of single-gene genotypes

Genes whose perturbation gives this phenotype (1):
- Tmem132a (transmembrane protein 132A): Tmem132a<tm1a(KOMP)Wtsi>/Tmem132a<tm1a(KOMP)Wtsi> PMID:39385148

Phenotype: forelimb syndactyly
any degree of webbing or fusion of the digits of the forelimb autopod, may involve only soft tissues or also can include bone
Identifier: MP:0014282
Parent terms: is a syndactyly
